GO term: NADP+ nucleosidase activity
Species: Aspergillus nidulans FGSC A4
Database: Gene Ontology annotations
Description: Catalysis of the reaction: NADP+ + H2O = ADP-D-ribose 2'-phosphate + nicotinamide + H+.
Identifier: GO:0050135
Synonyms: NADP nucleosidase activity; NADP(+) nucleosidase activity
Parent terms: is a hydrolase activity, hydrolyzing N-glycosyl compounds
Aspect: molecular function
Evidence codes: IEA electronic annotation

Genes annotated directly (1):
- ANIA_05353 (TNT domain-containing protein): enables, IEA
